Organism: Homo sapiens
Source: UniBind robust binding sites (part 5 of 6)
Method: ChIP-seq peaks with a well-placed motif match, within 1000 bases of a transcription start site; from most of the collection's experiments

Genes with a site, most supported first, continued:
ENSG00000286974, ATF6B, FKBPL, RNF5, AGPAT1, AL662884.1, PBX2, GPSM3, ENSG00000225914, TAP2, ENSG00000250264, PSMB8-AS1, PSMB8, PSMB9, TAP1, LINC03219, ENSG00000289559, BRD2, SLC39A7, RXRB, HSD17B8, MIR219A1, RING1, ENSG00000288751, HCG25,
ENSG00000289975, VPS52, RPS18, B3GALT4, PFDN6, WDR46, MIR6834, RGL2, ENSG00000289100, TAPBP, ZBTB22, DAXX, KIFC1, PHF1, ZBTB9, ENSG00000274259, BAK1, ITPR3, UQCC2, LEMD2, GRM4, HMGA1, ENSG00000288879, SMIM29, SMIM29-AS1,
NUDT3, RPS10, RPS10-NUDT3, ILRUN, ILRUN-AS1, SNRPC, ANKS1A, SCUBE3, ZNF76, PPARD, FANCE, RPL10A, TEAD3, FKBP5, LHFPL5, SRPK1, MAPK14, BRPF3, ENSG00000246982, STK38, PPIL1, C6orf89, MTCH1, PIM1, TBC1D22B,
TMEM217, TMEM217B, RNF8, CMTR1, CCDC167, ENSG00000204110, ZFAND3, ZFAND3-DT, SAYSD1, KCNK5, KIF6, MOCS1, TUBBP9, NFYA, OARD1, FOXP4, FOXP4-AS1, TFEB, ENSG00000124593, FRS3, PRICKLE4, TOMM6, USP49, BYSL, MED20,
ENSG00000288721, CCND3, TAF8, C6orf132, MRPS10, TRERF1, UBR2, TBCC, BICRAL, PEX39, CNPY3, ENSG00000287825, GNMT, PEX6, PPP2R5D, PPP2R5D-DT, KLHDC3, MEA1, RRP36, CUL7, MRPL2, KLC4, PTK7, SRF, CUL9,
TTBK1, ZNF318, ENSG00000287055, ABCC10, TJAP1, POLR1C, LRRC73, YIPF3, XPO5, POLH, MAD2L1BP, GTPBP2, MRPS18A, LOC105375070, LINC02537, SCIRT, ENSG00000231881, SLC29A1, HSP90AB1, SLC35B2, NFKBIE, AARS2, CDC5L, ENSG00000237530, SUPT3H,
RUNX2, CYP39A1, SLC25A27, TNFRSF21, CD2AP, ENSG00000270761, CENPQ, MMUT, MCM3, EFHC1, PAQR8, TMEM14A, GSTA4, RN7SK, CILK1, FBXO9, LOC128031835, RPL31P28, GCLC, LRRC1, LRRC1-DT, DST, ENSG00000231441, BEND6, KIAA1586,
ZNF451, BAG2, ENSG00000226803, RAB23, PRIM2, LINC00680, LOC101927293, ENSG00000283352, PTP4A1, AL135905.1, LOC128125822, LMBRD1, FAM135A, FAM135A-AS1, SDHAF4, SMAP1, OGFRL1, LINC00472, KHDC1, ENSG00000290002, DDX43, OOEP, CGAS, EEF1A1, SLC17A5,
CD109, CD109-AS1, CDC50A, TMEM30A-DT, SENP6, PHIP, AL356776.2, HMGN3, LCA5, AL391840.3, ELOVL4, LOC124901351, TTK, BCKDHB, TENT5A, TPBG, ENSG00000286875, UBE3D, DOP1A, PGM3, RWDD2A, CYB5R4, TBX18, NT5E, SNX14,
SYNCRIP, ENSG00000271793, SNHG5, ZNF292, LOC124901355, ENSG00000111850, ENSG00000213204, CFAP206, SLC35A1, ORC3, RARS2, AKIRIN2, RNGTT, ENSG00000280277, ENSG00000289931, PNRC1, PNRC1-DT, LYRM2, MDN1, CASP8AP2, BACH2, ENSG00000260271, MAP3K7, EPHA7, ENSG00000289081,
MANEA, MANEA-DT, UFL1, ENSG00000233797, GPR63, NDUFAF4, KLHL32, MMS22L, MIR2113HG, POU3F2, FBXL4, COQ3, PNISR, ENSG00000228506, USP45, TSTD3P, CCNC, SIM1, ASCC3, ENSG00000260000, GRIK2, HACE1, ENSG00000271099, POPDC1, POPDC1-AS1,
PREP, ENSG00000286084, PRDM1, ATG5, MTRES1, PDSS2, SOBP, SEC63, ENSG00000272476, SNX3, ENSG00000286562, AFG1L, ENSG00000287044, ARMC2, SESN1, CEP57L1, CCDC162P, CD164, AL359711.2, SMPD2, PPIL6, MICAL1, ZBTB24, ZBTB24-DT, FIG4,
AK9, WASF1, CDC40, CDK19, AMD1, RPF2, SLC60A2, SLC60A2-DT, REV3L, TRAF3IP2-AS1, FYN, FYN-DT, LAMA4, HDAC2, ENSG00000228624, NT5DC1, LOC124901385, DSE, TSPYL4, TSPYL1, RSPH4A, FAM162B, DCBLD1, GOPC, NUS1,
ENSG00000289372, CEP85L, ASF1A, MAN1A1, AL078600.1, TBC1D32, GJA1, HSF2, SERINC1, PKIB, ENSG00000279114, TPD52L1, HDDC2, HEY2, HEY2-AS1, NCOA7, HINT3, TRMT11, CENPW, RNF146, PTPRK, ENSG00000289190, LAMA2, ARHGAP18, L3MBTL3,
SAMD3, TMEM200A, EPB41L2, AKAP7, MED23, ENPP3, ENPP1, CCN2, LINC01013, ENSG00000280155, MOXD1, STX7, SLC18B1, RPS12, SNORD101, TBPL1, LOC128092253, SLC2A12, SGK1, HBS1L, LOC124901405, AHI1, AHI1-DT, PDE7B, MTFR2,
BCLAF1, LOC124901408, MAP3K5, PEX7, IFNGR1, HEBP2, ENSG00000215878, NHSL1, LOC124900217, CCDC28A, CCDC28A-AS1, ECT2L, REPS1, ABRACL, HECA, CITED2, ADGRG6, HIVEP2, ENSG00000232618, PEX3, ADAT2, RNA5SP221, FUCA2, LTV1, PLAGL1,
HYMAI, SF3B5, STX11, EPM2A, AL023806.1, FBXO30, EPM2A-DT, SHPRH, ADGB, ADGB-DT, STXBP5-AS1, UST, TAB2, PPIL4, GINM1, KATNA1, LATS1, LOC645967, NUP43, PCMT1, LRP11, RAET1E-AS1, RAET1E, ENSG00000285991, RAET1G,
ULBP2, ULBP1, RAET1K, ULBP3, PPP1R14C, MTHFD1L, AKAP12, DCPH1, RMND1, SYNE1, FBXO5, AL080276.2, MTRF1L, RGS17, CNKSR3, LOC101928868, ENSG00000288520, SCAF8, TIAM2, TFB1M, ARID1B, AL117344.2, SYNJ2, SERAC1, GTF2H5,
TMEM181, DYNLT1, EZR, LINC02901, RSPH3, TAGAP-AS1, SOD2, WTAP, ACAT2, SOD2-OT1, MRPL18, TCP1, LOC112267969, MAP3K4, MAP3K4-AS1, AGPAT4, PACRG, PRKN, PACRG-AS1, SFT2D1, LOC100289495, MPC1, ENSG00000261420, RPS6KA2, RNASET2,
ENSG00000249141, CEP43, Z94721.1, ENSG00000272980, Z94721.3, AFDN, LINC01558, AL009176.1, WDR27, C6orf120, ENSG00000285733, ERMARD, DYNLT2, LINC00242, FAM120B, DLL1, PSMB1, TBP, PDCD2, LINC03014, LINC03015, FAM20C, AC093627.3, PDGFA, PDGFA-DT,
DNAAF5, PRKAR1B, SUN1, GET4, COX19, AC073957.1, GPR146, AC073957.2, GPER1, CHLSN, ZFAND2A, ZFAND2A-DT, MICALL2, ENSG00000225981, INTS1, MAFK, PSMG3, NUDT1, MRM2, ENSG00000286192, SNX8, EIF3B, CHST12, LFNG, MIR4648,
TTYH3, GNA12, AC072054.1, AC092428.1, AP5Z1, RADIL, RNF216P1, RBAKDN, TNRC18, ENSG00000290091, ACTB, AC006483.2, RNF216, ENSG00000235944, ENSG00000291099, CCZ1, AIMP2, PMS2, EIF2AK1, AC004895.1, FAM220A, SMIM10L3, RAC1, DAGLB, KDELR2,
ZDHHC4, ZNF316, ZNF12, CCZ1B, C1GALT1, MIOS, ENSG00000272894, RPA3, UMAD1, ENSG00000283549, GLCCI1, PHF14, ARL4A, ETV1, ANKMY2, BZW2, TSPAN13, LOC105375170, AHR, LOC101927609, ENSG00000283321, TWIST1, AC003986.3, POLR1F, ITGB8,
SP4, ENSG00000290069, CDCA7L, ENSG00000105889, IL6, IL6-AS1, SNHG26, HYCC1, KLHL7, ENSG00000230658, NUP42, MALSU1, IGF2BP3, ENSG00000289109, TRA2A, CCDC126, FAM221A, AC006026.3, PALS2, GSDME, OSBPL3, CYCS, SPMIP4, ENSG00000290106, ENSG00000288962,
NFE2L3, CBX3, HNRNPA2B1, LINC02981, SKAP2, HOXA1, HOTAIRM1, ENSG00000276528, HOXA4, HOXA7, HOXA9, HOXA10, TAX1BP1, TAX1BP1-AS1, JAZF1, ENSG00000234336, AC005013.1, TRIL, ENSG00000283618, MTURN, LOC105375216, ZNRF2, NOD1, GGCT, ENSG00000196295,
AVL9, LSM5, KBTBD2, RP9P, FKBP9, NT5C3A, BBS9, RP9, ENSG00000228015, BMPER, DPY19L1, HERPUD2, HERPUD2-AS1, SEPTIN7, SEPTIN7-DT, EEPD1, ANLN, MATCAP2, STARD3NL, AMPH, YAE1-DT, YAE1, RALA, AC004837.4, ENSG00000188185,
CDK13, ENSG00000259826, MPLKIP, SUGCT, INHBA-AS1, GLI3, ENSG00000290065, C7orf25, PSMA2, MRPL32, ENSG00000256646, HECW1, AC005537.1, STK17A, BLVRA, MRPS24, UBE2D4, POLR2J4, ENSG00000273432, ENSG00000290872, LINC00957, ENSG00000285596, ENSG00000290758, DBNL, ENSG00000288746,
POLM, POLD2, YKT6, OGDH, ZMIZ2, PPIA, H2AZ2, H2AZ2-DT, PURB, AC004854.2, SNHG15, CCM2, NACAD, FASTKD4, SEPTIN7P2, ENSG00000291208, TNS3, PKD1L1-AS1, HUS1, C7orf57, UPP1, FIGNL1, ENSG00000290114, GRB10, SEC61G,
SEC61G-DT, EGFR, ENSG00000280890, LANCL2, VOPP1, ENSG00000223475, MRPS17, CCT6A, PSPH, SUMF2, CHCHD2, ZNF736, ZNF680, ZNF138, ZNF273, ERV3-1, ENSG00000239985, CCT6A3P, ENSG00000289108, ZNF92, CCT6P1, LINC03006, CCT6A2P, ENSG00000272693, VKORC1L1,
GUSB, ASL, TPST1, LINC00174, LINC03011, RABGEF1P1, KCTD7, ENSG00000284461, LOC100996437, ENSG00000289015, RABGEF1, AC027644.3, ENSG00000289177, GTF2IRD1P1, TYW1, ENSG00000291153, PMS2P4, AUTS2, CT66, TYW1B, FZD9, BAZ1B, BCL7B, TBL2, VPS37D,
BUD23, DNAJC30, STX1A, ENSG00000225969, ABHD11, METTL27, ELN, LIMK1, EIF4H, RFC2, GTF2IRD1, GTF2IRD2, ENSG00000277072, ENSG00000289346, ENSG00000290833, RCC1L, GTF2IRD2B, PMS2P3, HIP1, RHBDD2, POR, MIR4651, TMEM120A, STYXL1, MDH2,
HSPB1, ENSG00000289059, YWHAG, ZP3, CCDC146, ENSG00000214439, ENSG00000291121, PTPN12, RSBN1L, APTR, PHTF2, TMEM60, MAGI2-AS3, GNAI1, PCLO, SEMA3D, ELAPOR2, DMTF1, DMTF1-AS1, TMEM243, CROT, TP53TG1, ENSG00000273623, ENSG00000276185, RUNDC3B,
DBF4, SLC25A40, ADAM22, STEAP1, STEAP2, STEAP2-AS1, CFAP69, ENSG00000289836, ENSG00000105793, ENSG00000280440, CDK14, AC002456.1, FZD1, LINC02932, AKAP9, CYP51A1, CYP51A1-AS1, LRRD1, ANKIB1, KRIT1, ENSG00000285953, ENSG00000289027, GATAD1, TMBIM7P, PEX1,
RBM48, FAM133B, CDK6, SAMD9, GNG11, BET1, COL1A2, CASD1, PON2, PDK4, ENSG00000231170, DYNC1I1, SLC25A13, SDHAF3, ASNS, CCZ1P1, ENSG00000284707, LMTK2, TECPR1, BRI3, BAIAP2L1, TMEM130, TRRAP, SMURF1, ARPC1B,
PDAP1, BUD31, PTCD1, CPSF4, ATP5MF, ATP5MF-PTCD1, ZNF789, ZNF394, ZKSCAN5, CYP3A5, TRIM4, AZGP1, AZGP1P1, ZKSCAN1, ZSCAN21, ZNF3, COPS6, MCM7, AP4M1, TAF6, CNPY4, LAMTOR4, ENSG00000288976, TRAPPC14, GAL3ST4,
STAG3, GPC2, PMS2P1, ENSG00000272752, ENSG00000290682, ZCWPW1, MEPCE, PPP1R35, PPP1R35-AS1, TSC22D4, NYAP1, AC092849.3, AGFG2, LRCH4, FBXO24, PCOLCE, MOSPD3, ACTL6B, GNB2, POP7, EPHB4, SLC12A9, SLC12A9-AS1, TRIP6, MIR6875,
SRRT, UFSP1, ACHE, TRIM56, SERPINE1, AP1S1, VGF, PLOD3, ZNHIT1, FIS1, ENSG00000232445, IFT22, SH2B2, PRKRIP1, ORAI2, ALKBH4, LRWD1, MIR5090, FAM185A, AC105052.5, FBXL13, ARMC10, NAPEPLD, DNAJC2, PSMC2,
ORC5, ENSG00000228393, ATXN7L1, SYPL1, NAMPT, NAMPT-AS1, CTB-30L5.1, CCDC71L, PRKAR2B, HBP1, DUS4L, COG5, DUS4L-BCAP29, BCAP29, AC004839.2, CBLL1, CBLL1-AS1, DLD, LAMB1, NRCAM, PNPLA8, DNAJB9, THAP5, LRRN3, DOCK4,
ZNF277, IFRD1, LOC128031837, ENSG00000288640, TMEM168, SAMTOR, SMIM30, ENSG00000289630, FOXP2, MDFIC, TES, ENSG00000279086, CAV2, CAV2-DT, CAV1, MET, ENSG00000004866, ENSG00000276100, LSM8, ANKRD7, KCND2, TSPAN12, ING3, CPED1, FAM3C,
AASS, ENSG00000234418, IQUB, NDUFA5, GPR37, POT1, ENSG00000224897, GRM8, ZNF800, GCC1, SND1, ENSG00000240790, LOC100418961, RBM28, RNU7-27P, PRRT4, IMPDH1, METTL2B, RNA5SP242, RNA5SP243, CALU, CCDC136, FLNC, KCP, TSPAN33,
AHCYL2, STRIP2, UBE2H, ENSG00000244036, ZC3HC1, KLHDC10, TMEM209, SSMEM1, MEST, COPG2, AC234644.2, KLF14, LINC-PINT, MKLN1, MKLN1-AS, PLXNA4, CHCHD3, RNU6-92P, EXOC4, ENSG00000273297, AKR1B1, CALD1, WDR91, CNOT4, NUP205,
STMP1, MTPN, CREB3L2, TRIM24, ZC3HAV1L, ZC3HAV1, UBN2, FMC1, FMC1-LUC7L2, LUC7L2, AC083880.1, KDM7A, KDM7A-DT, SLC37A3, MKRN1, ADCK2, NDUFB2, NDUFB2-AS1, BRAF, MRPS33, EPHB6, GSTK1, CASP2, ENSG00000231840, ZYX,
FAM131B-AS2, LOC154761, TCAF1, TPK1, CNTNAP2, EZH2, RNY3, PDIA4, ZNF282, ZNF212, ZNF783, LOC155060, KRABD3, ZNF467, ZNF862, ATP6V0E2, ATP6V0E2-AS1, REPIN1, ZNF775, LOC728743, KCNH2, ABCB8, SLC4A2, LOC128092247, TMUB1,
AGAP3, ABCF2, ABCF2-H2BK1, CHPF2, AC005486.1, NUB1, RHEB, LINC01003, XRCC2, HTR5A, RNF32, RNF32-DT, LMBR1, NOM1, UBE3C, DNAJB6, NCAPG2, ESYT2, DYNC2I1, ZNF596, ENSG00000223508, AC004908.2, FBXO25, ERICH1, CLN8,
CLN8-AS1, KBTBD11-OT1, ARHGEF10, LINC03021, AGPAT5, ENSG00000249898, PRAG1, CLDN23, ERI1, PPP1R3B, TNKS, MSRA, ENSG00000260093, AC034111.2, ENSG00000253695, PINX1, XKR6, MTMR9, AF131216.4, TDH-AS1, FAM167A, NEIL2, FDFT1, CTSB, FAM86B1,
AC145124.1, FAM86B2, LONRF1, DLC1, C8orf48, TUSC3, FGF20, MICU3, ENSG00000289225, ZDHHC2, VPS37A, CNOT7, MTUS1, MTUS1-DT, PCM1, ASAH1, ENSG00000245281, AC124242.3, NAT1, SH2D4A, INTS10, LPL, LZTS1, XPO7, DMTN,
FHIP2B, NUDT18, HR, HRURF, REEP4, BMP1, POLR3D, MIR320A, PIWIL2, ENSG00000254064, SLC39A14, SORBS3, C8orf58, CCAR2, BIN3, LOC105379321, RHOBTB2, RHOBTB2-AS1, TNFRSF10B, TNFRSF10B-AS1, TNFRSF10D, TNFRSF10A, TNFRSF10A-DT, CHMP7, LOXL2-AS1,
LOXL2, SLC25A37, NEFM, AC107373.3, KCTD9, CDCA2, EBF2, PPP2R2A, BNIP3L, SDAD1P1, DPYSL2, TRIM35, PTK2B, EPHX2, CLU, MIR6843, ESCO2, RNU6-1276P, PBK, LOC100130612, ELP3, ZNF395, FBXO16, EXTL3, EXTL3-AS1,
KIF13B, DUSP4, LOC107986935, LINC02209, SARAF, AC044849.1, DCTN6, DCTN6-DT, GTF2E2, GSR, UBXN8, NRG1, MAK16, RNF122, AC124067.2, AC124067.4, ZNF703, ERLIN2, LOC102723701, PLPBP, BRF2, RAB11FIP1, EIF4EBP1, ASH2L, BAG4,
LSM1, DDHD2, AC084024.4, PLPP5, NSD3, AC087623.2, LETM2, FGFR1, ENSG00000289104, PLEKHA2, ADAM9, TM2D2, SFRP1, GOLGA7, GINS4, KAT6A, ENSG00000271938, ENSG00000289603, AP3M2, AC103724.3, POLB, ENSG00000254131, SLC20A2, THAP1, ENSG00000286837,
RNF170, HOOK3, MIR4469, FNTA, POMK, HGSNAT, SPIDR, CEBPD, MCM4, PRKDC, ENSG00000289275, ENSG00000253455, ENSG00000253702, CLXN, SNAI2, ENSG00000288761, PCMTD1, ENSG00000228801, RB1CC1, ENSG00000288818, ATP6V1H, RGS20, TCEA1, LYPLA1, MRPL15,
TGS1, TMEM68, RPS20, SNORD54, ENSG00000253603, CHCHD7, PLAG1, BPNT2, UBXN2B, SDCBP, TOX-DT, TOX, RAB2A, ENSG00000251396, AC022182.1, ASPH, MIR4470, GGH, YTHDF3, ENSG00000270673, MTFR1, RRS1, RRS1-DT, ADHFE1, ENSG00000285791,
AC009879.4, MYBL1, VCPIP1, C8orf44-SGK3, SGK3, MCMDC2, ENSG00000245910, TCF24, CSPP1, COPS5, ARFGEF1, ARFGEF1-DT, C8orf34, C8orf34-AS1, SULF1, SLCO5A1, SLCO5A1-AS1, TRAM1, LACTB2, XKR9, ENSG00000285579, MSC, MSC-AS1, TRPA1, TERF1,
RDH10, RPL7, STAU2, UBE2W, ENSG00000258677, ENSG00000286113, ELOC, TMEM70, GDAP1, AC103952.1, ZFHX4-AS1, PEX2, ENSG00000288756, PKIA, ZC2HC1A, ENSG00000286675, HEY1, LINC01607, LOC124901966, ZBTB10, PAG1, FABP5, ENSG00000254027, ENSG00000290914, IMPA1,
ZFAND1, SNX16, LINC02235, LRRCC1, E2F5, ENSG00000260493, RBIS, WWP1, RMDN1, OSGIN2, NBN, DECR1, TMEM64, LOC124906712, C8orf88, PIP4P2, OTUD6B, OTUD6B-AS1, SLC26A7, RUNX1T1, TRIQK, CIBAR1, CIBAR1-DT, PDP1, VIRMA,
VIRMA-DT, DPY19L4, INTS8, NDUFAF6, CCNE2, TP53INP1, PLEKHF2, CFAP418, CFAP418-AS1, SDC2, CPQ, MTDH, AP002982.2, RPL30, ENSG00000288752, POP1, RIDA, NIPAL2, STK3, OSR2, AC016877.3, VPS13B, VPS13B-DT, FBXO43, POLR2K,
SPAG1, RNF19A, ANKRD46, PABPC1, YWHAZ, ENSG00000253395, ZNF706, AP001330.1, NCALD, RRM2B, ENSG00000246263, UBR5, KLF10, LOC101927245, ENSG00000253669, AZIN1, ENSG00000289653, ENSG00000253320, ATP6V1C1, AP003550.1, CTHRC1, SLC25A32, DCAF13, ENSG00000253477, ZFPM2,
OXR1, EIF3E, EMC2, NUDCD1, ENY2, PKHD1L1, EBAG9, EBAG9UORF, EIF3H, UTP23, RAD21, RAD21-AS1, MIR3610, MED30, EXT1, TNFRSF11B, ENPP2, TAF2, AP005717.2, DSCC1, DEPTOR, ENSG00000245330, SNTB1, ENSG00000272502, HAS2-AS1,
DERL1, TBC1D31, C8orf76, ZHX1, ATAD2, NTAQ1, FAM91A1, TMEM65, RNF139, RNF139-DT, NDUFB9, TATDN1, MTSS1, SQLE, SQLE-DT, NSMCE2, WASHC5, TRIB1, LRATD2, ENSG00000253438, CASC11, CYRIB, ENSG00000253720, LOC124902026, ASAP1,
DNAAF11, PHF20L1, NDRG1, ST3GAL1, ENSG00000261220, ENSG00000289050, LOC124900268, ZFAT, ENSG00000289405, AC083843.2, KHDRBS3, TRAPPC9, CHRAC1, AGO2, ENSG00000280303, PTK2, DENND3, DENND3-AS1, SLC45A4, GPR20, PTP4A3, ASTILCS, LOC124900270, TSNARE1, AC134682.1,
ARC, ENSG00000289411, JRK, LYNX1, LYNX1-SLURP2, LY6E, ENSG00000247317, ENSG00000291308, LY6S-AS1, ZFP41, ENSG00000264668, GLI4, ZNF696, ENSG00000272172, TOP1MT, RHPN1, RHPN1-AS1, MAFA, ZC3H3, RN7SKP175, AC067930.8, GSDMD, LOC100310756, MROH6, ENSG00000255050,
NAPRT, AC067930.1, ENSG00000279605, EEF1D, TIGD5, PYCR3, GFUS, ZNF623, SCRIB, PUF60, ENSG00000287222, NRBP2, PLEC, PARP10, GRINA, OPLAH, GPAA1, CYC1, SHARPIN, MAF1, HGH1, MROH1, SCX, HSF1, BOP1,
DGAT1, FBXL6, SLC52A2, ADCK5, CPSF1, AC233992.3, VPS28, TONSL, ZFTRAF1, AC084125.1, PPP1R16A, GPT, SLC33A2, LRRC24, C8orf82, ZNF251, ZNF34, RPL8, MIR6850, ZNF7, COMMD5, ZNF250, ZNF16, ZNF252P-AS1, ZNF252P,
ZNG1A, KANK1, LOC124902108, SMARCA2, VLDLR, VLDLR-AS1, PUM3, ENSG00000289552, RFX3, ENSG00000232104, ENSG00000288963, SLC1A1, PLPP6, CDC37L1, CDC37L1-DT, AK3, AL353151.2, RCL1, JAK2, PLGRKT, CD274, RIC1, INCR1, ERMP1, BRD10,
MIR4665, UHRF2, KDM4C, DMAC1, MPDZ, AL162386.2, NFIB, ZDHHC21, ENSG00000215237, ENSG00000291185, TTC39B, SNAPC3, PSIP1, CCDC171, BNC2-AS1, CNTLN, SAXO1, RRAGA, HAUS6, DENND4C, RPS6, ACER2, AL391834.3, MLLT3, FOCAD,
FOCAD-AS1, HACD4, KLHL9, MIR31HG, MTAP, ENSG00000264545, CDKN2A, CDKN2B-AS1, AL449423.1, CDKN2B, DMRTA1, TUSC1, IFT74, PLAA, IFT74-AS1, C9orf72, ACO1, RIGI, TOPORS, TZMP1, ENSG00000288684, NDUFB6, DNAJA1, APTX, SMU1,
B4GALT1, B4GALT1-AS1, CHMP5, BAG1, NFX1, LOC105376020, AQP3, NOL6, PRSS3, UBE2R2, RNU4ATAC11P, UBAP2, RN7SKP114, ENSG00000288949, DCAF12, UBAP1, NUDT2, KIF24, MYORG, SPMIP6, DNAI1, FAM219A, ENHO, CNTFR, RPP25L,
DCTN3, SIGMAR1, GALT, ENSG00000258728, IL11RA, LOC730098, AL162231.2, ENSG00000261215, DNAJB5, DNAJB5-DT, VCP, FANCG, PIGO, PIGO-AS1, STOML2, ATOSB, UNC13B, RUSC2, TESK1, ENSG00000288586, LOC101926948, ARHGEF39, TPM2, CREB3, TLN1,
MIR6853, GBA2, RGP1, SPAG8, TMEM8B, HINT2, FAM221B, ENSG00000285645, HRCT1, RECK, GLIPR2, CLTA, GNE, RNF38, MELK, AL512604.3, EBLN3P, ZCCHC7, LOC105376034, GRHPR, ZBTB5, POLR1E, FBXO10, TOMM5, ENSG00000256966,
FRMPD1, EXOSC3, DCAF10, SLC25A51, ALDH1B1, FRG1HP, PGM5P2, LOC105376060, ENSG00000277737, LOC102724904, RNA5SP283, LINC01410, AL512625.3, ENSG00000184523, AL512625.2, ENSG00000186466, ZNG1E, SMC5, ENSG00000268364, CEMIP2, ABHD17B, C9orf85, LINC01504, ZFAND5, ENSG00000288865,
RORB, C9orf40, ENSG00000203321, CARNMT1, NMRK1, OSTF1, PCSK5, RFK, GCNT1, PRUNE2, VPS13A, VPS13A-AS1, GNAQ, CEP78, ENSG00000289440, TLE4, TLE1, TLE1-DT, FRMD3-AS1, FRMD3, IDNK, UBQLN1, UBQLN1-AS1, GKAP1, LOC124900638,
KIF27, QNG1, HNRNPK, RMI1, AGTPBP1, NAA35, ISCA1, TUT7, DAPK1, CTSL, CDK20, SPIN1, LOC124902204, NXNL2, S1PR3, CKS2, SECISBP2, GADD45G, ENSG00000285907, ENSG00000229694, LOC105379829, NFIL3, SPTLC1, CENPP, NOL8,
IPPK, BICD2, FGD3, CARD19, LOC101927993, NINJ1, FAM120AOS, PHF2, MIRLET7A1HG, ZNF169, LINC02603, SLC71A2, FBP1, AOPEP, AL157936.1, ENSG00000158169, PTCH1, ERCC6L2-AS1, ERCC6L2, SLC35D2, ZNF367, HABP4, CDC14B, PRXL2C, ZNF782,
SLC71A3P, CTSV, AL590705.1, ENSG00000254483, SUGT1P4-STRA6LP, CCDC180, TDRD7, AL512590.3, TSTD2, NCBP1, XPA, ANP32B, TRIM14, TBC1D2, TGFBR1, ERP44, INVS, TEX10, TMEFF1, ZNF189, MRPL50, ALDOB, ENSG00000270982, RNF20, PGAP4,
SMC2, NIPSNAP3A, NIPSNAP3B, ABCA1, AL359182.1, CT70, SLC44A1, FSD1L, TMEM38B, RAD23B, ENSG00000226825, ENSG00000289987, ELP1, ABITRAM, PALM2AKAP2, TXN, LPAR1, ECPAS, PTGR1, DNAJC25, DNAJC25-GNG10, LRRC37A5P, GNG10, PTBP3, HSDL2,
INIP, SNX30, SNX30-DT, SLC31A2, FKBP15, SLC31A1, PRPF4, CDC26, WDR31, HDHD3, ALAD, POLE3, C9orf43, RGS3, KIF12, COL27A1, AKNA, AL138895.1, WHRN, ATP6V1G1, TMEM268, TNC, PAPPA, TRIM32, ASTN2,
CDK5RAP2, MEGF9, FBXW2, B3GALT9, PSMD5, PHF19, C5, CNTRL, RAB14, GSN, AL513122.2, STOM, LOC102723324, GGTA1, DAB2IP, TTLL11, NDUFA8, MORN5, LHX6, PTGS1, PDCL, RC3H2, ZBTB26, RABGAP1, ENSG00000286718,
STRBP, LHX2, PSMB7, NR6A1, RPL35, ARPC5L, ENSG00000289285, GOLGA1, SCAI, RABEPK, HSPA5, HSPA5-DT, ENSG00000229582, ZBTB43, ZBTB34, RALGPS1, ANGPTL2, SLC2A8, LRSAM1, RPL12, NIBAN2, STXBP1, TTC16, PTRH1, TOR2A,
SH2D3C, CDK9, MIR3960, MIR2861, FPGS, AK1, ST6GALNAC6, ST6GALNAC6-1, PIP5KL1, EEIG1, SLC25A25, NAIF1, AL360268.1, PTGES2, PTGES2-DT, BBLN, MIR199B, MIR3154, GOLGA2, SWI5, TRUB2, COQ4, SLC27A4, URM1, CERCAM,
ODF2, GLE1, SPTAN1, LOC101929270, DYNC2I2, SET, PKN3, ZDHHC12, ENSG00000223478, ZER1, TBC1D13, ENDOG, SPOUT1, LRRC8A, KYAT1, PHYHD1, NUP188, DOLK, SH3GLB2, MIGA2, DOLPP1, AL592211.2, CRAT, PTPA, AL161785.2,
ENSG00000204055, IER5L, AL353803.5, LINC01503, ENSG00000226355, NTMT1, ASB6, PRRX2, PTGES, TOR1B, TOR1A, C9orf78, USP20, ENSG00000288956, FNBP1, AL136141.1, GPR107, ENSG00000289226, ASS1, FUBP3, EXOSC2, ABL1, LOC128092248, FIBCD1, ENSG00000289000,
PRRC2B, POMT1, UCK1, NTNG2, SETX, GTF3C4, DDX31, AK8, SPACA9, TSC1, GFI1B, GTF3C5, LOC105376306, RALGDS, GBGT1, ENSG00000285245, SURF6, MED22, SURF1, SURF2, SURF4, STKLD1, REXO4, CACFD1, SLC2A6,
ADAMTSL2, SARDH, VAV2, BRD3OS, BRD3, WDR5, ENSG00000273249, RNU6ATAC, RXRA, MIR4669, COL5A1, MRPS2, PIERCE1, CAMSAP1, ENSG00000238058, UBAC1, LINC02846, TMEM250, DNLZ, SNAPC4, PMPCA, ENTR1, INPP5E, SEC16A, C9orf163,
NALT1, MIR4674, AGPAT2, SNHG7, TMEM141, ENSG00000272896, ENSG00000272679, RABL6, AJM1, PHPT1, ENSG00000288873, EDF1, TRAF2, MIR4479, FBXW5, C8G, PTGDS, ENSG00000284341, ENSG00000148362, CLIC3, NPDC1, UAP1L1, MAN1B1, MAN1B1-DT, SSNA1,
ANAPC2, TPRN, TMEM203, NDOR1, RNF229, TUBB4B, NELFB, TOR4A, EXD3, NOXA1, ENTPD8, NSMF, PNPLA7, MRPL41, DPH7, ZMYND19, ARRDC1, ENSG00000283411, EHMT1, ARRDC1-AS1, PLCXD1, GTPBP6, PPP2R3B, AL732314.6, AL672277.1,
SLC25A6, ENSG00000169093, AKAP17A, CD99, ARSD, ARSF, PRKX, STS, PUDP, MIR4767, PNPLA4, ANOS1, TBL1X, WWC3, MID1, HCCS, HCCS-DT, PRPS2, TMSB4X, TCEANC, RAB9A, OFD1, TRAPPC2, GEMIN8, MOSPD2,
FANCB, PIGA, PIR, CLTRN, ENSG00000285602, CA5BP1, CA5B, ZRSR2, AP1S2, CTPS2, SYAP1, TXLNG, RBBP7, REPS2, NHS, SCML1, SCML2, CDKL5, PPEF1, PHKA2, ENSG00000286724, PDHA1, SH3KBP1, BCLAF3, EIF1AX,
RPS6KA3, SMS, PRDX4, ACOT9, SAT1, SAT1-DT, LOC127933115, CXorf58, APOO, KLHL15, EIF2S3, POLA1, GK, TAB3, TMEM47, PRRG1, ENSG00000250349, DYNLT3, SRPX, LOC124905176, MID1IP1, AF241728.2, ENSG00000238123, ENSG00000289570, ATP6AP2,
CXorf38, MED14, ENSG00000234636, USP9X, CASK, ENSG00000287223, MAOA, FUNDC1, KDM6A, ENSG00000231566, KRABD4, ZNF674-AS1, ZNF674, RP2, JADE3, ENSG00000288759, NDUFB11, RBM10, UBA1, CDK16, USP11, ZNF41, ENSG00000196741, TIMP1, ELK1,
UXT, UXT-AS1, ZNF81, LOC791091, PORCN, PORCN-DT, EBP, ENSG00000286268, TBC1D25, RBM3, AC115618.1, WDR13, WAS, SUV39H1, AC231533.1, HDAC6, PQBP1, TIMM17B, PIM2, OTUD5, RNU6-722P, ENSG00000288908, TFE3, CCDC120, PRAF2,
WDR45, ENSG00000288053, GPKOW, ENSG00000289245, MAGIX, PLP2, PRICKLE3, CCDC22, PPP1R3F, USP27X-DT, USP27X, CLCN5, NUDT11, MAGED1, FAM156A, GPR173, KANTR, AL591212.1, KDM5C, IQSEC2, SMC1A, RIBC1, HSD17B10, HUWE1, PHF8,
WNK3, FGD1, GNL3L, MAGED2, APEX2, VCF2, MAGEH1, MIR4536-2, MIR4536-1, ENSG00000288739, RRAGB, UBQLN2, NBDY, SPIN3, SPIN2B, AL022157.1, SPIN4, ARHGEF9, LOC128031833, AMER1, AL356317.2, LAS1L, MSN, EDA2R, AR,
OPHN1, STARD8, EFNB1, PJA1, EDA, AWAT2, KIF4A, PDZD11, LOC105373244, DLG3, FOXO4, MED12, ZMYM3, NONO, TAF1, INGX, RTL5, PIN4, ERCC6L, RPS4X, CITED1, JPX, ENSG00000274430, ENSG00000276784, FTX,
ENSG00000277922, SLC16A2, RLIM, UPRT, PBDC1, MAGEE1, MAGT1, PGK1, TAF9B, BRWD3, LOC124905202, SH3BGRL, HMGN5, APOOL, DACH2, PABPC5, PABPC5-AS1, FAM133A, NAP1L3, DIAPH2, SYTL4, TRMT2B, CENPI, TIMM8A, BTK,
RPL36A, RPL36A-HNRNPH2, GLA, HNRNPH2, ARMCX1, ARMCX6, ARMCX3, ARMCX2, ZMAT1, GPRASP1, GPRASP2, ARMCX5-GPRASP2, GPRASP3, BEX4, TCEAL8, BEX2, TCEAL9, TCEAL4, TCEAL1, MORF4L2, ENSG00000231154, RAB9B, ENSG00000288597, TMSB15B, ENSG00000231728,
SLC25A53, FAM199X, RNF128, TBC1D8B, MORC4, PRPS1, ENSG00000289923, TSC22D3, NCBP2L, MID2, PSMD10, ATG4A, NXT2, ACSL4, ENSG00000289365, TMEM164, CHRDL1, ALG13, AMOT, PLS3, WDR44, DOCK11, IL13RA1, ZCCHC12, PGRMC1,
SLC25A43, SLC25A5, SLC25A5-AS1, NKRF, ENSG00000289864, SEPTIN6, ENSG00000279601, SOWAHD, UPF3B, ZBTB33, LAMP2, CUL4B, MCTS1, C1GALT1C1, THOC2, MEMO1P4, XIAP, STAG2, SMARCA1, OCRL, APLN, LOC105373334, ZDHHC9, UTP14A, ZNF280C,
SLC25A14, ENSG00000274775, ENSG00000290740, FIRRE, STK26, RAP2C, RAP2C-AS1, GPC4, PHF6, HPRT1, PABIR3, PABIR2, MOSPD1, SMIM10, RTL8B, RTL8C, RTL8A, SMIM10L2B, ZNF449, ZNF75D, SMIM10L2A, MMGT1, SLC9A6, MAP7D3, HTATSF1,
RBMX, ENSG00000291054, ATP11C, LINC00632, LDOC1, SPANXA2-OT1, FMR1, FMR1-AS1, ENSG00000274086, IDS, EOLA1, EOLA1-DT, TMEM185A, MTM1, CD99L2, HMGB3, VMA21, AF274853.1, GABRE, NSDHL, CETN2, ZNF185, ENSG00000063587, TREX2, HAUS7,
ENSG00000260081, CCNQ, ABCD1, BCAP31, IDH3G, SSR4, L1CAM, RENBP, HCFC1, TMEM187, MECP2, FLNA, EMD, RPL10, DNASE1L1, TAFAZZIN, ATP6AP1, ATP6AP1-DT, GDI1, PLXNA3, LAGE3, UBL4A, SLC10A3, FAM3A, IKBKG,
G6PD, DKC1, SNORA56, MPP1, EEF1A1P31, FUNDC2, CMC4, BRCC3, MTCP1, VBP1, SPRY3, TMLHE, VAMP7, TBL1Y, PRKY, ENSG00000289826, GYG2P1, ENSG00000114374, DDX3Y, UTY, ENSG00000234620, TTTY14, TXLNGY, BCORP1, EIF1AY,
TTTY10, ENSG00000272438, SAMD11, KLHL17, AL645608.7, TAS1R3, LINC01770, CDK11B, FO704657.1, CDK11A, ENSG00000227775, MEGF6, PLEKHG5, DNAJC11, ENSG00000225126, ENSG00000270330, ENSG00000289914, MIR34AHG, LNCTAM34A, RNA5SP40, AL354956.1, CASZ1, TARDBP, SRM, RNU5E-1,
AL021155.5, FHAD1, FBLIM1, EPHA2, ENSG00000237276, CROCCP3, MICOS10-DT, ENSG00000270136, TMCO4, RN7SL304P, KIF17, EIF4G3, AL031005.2, ALPL, USP48, HSPG2, ENSG00000289014, LYPLA2, MYOM3, RCAN3, ENSG00000259984, RPS6KA1, ENSG00000289452, ENSG00000290006, GPATCH3,
SNORA73B, RAB42, PTPRU, PUM1, MTMR9LP, TSSK3, FAM229A, FNDC5, TMEM54, ENSG00000233246, CSMD2, TEKT2, LOC100128093, EVA1B, MRPS15, AL596257.1, MEAF6, NDUFS5, EXO5, ENSG00000238287, SCMH1, AC093151.8, SCMH1-DT, ERI3, DYNLT4,
RNU5E-6P, TMEM69, MAST2, PIK3R3, FAAH, CYP4B1, FOXD2-AS1, ZFYVE9, ENSG00000224680, GPX7, ENSG00000233664, ZYG11B, LRP8, ENSG00000225675, SSBP3, PCSK9, PRKAA2, DAB1, NFIA-AS1, TM2D1, DNAJC6, ENSG00000290094, PDE4B, GNG12-AS1, DIRAS3,
ARL5AP3, LINC01788, ENSG00000235782, AL513166.1, ST6GALNAC3, ST6GALNAC5, NEXN, ADGRL4, ENSG00000289881, LPAR3, GTF2B, GBP3, GFI1, ENSG00000289544, FNBP1L, DNTTIP2, ARHGAP29, ALG14, PALMD, AC099670.3, S1PR1, ENSG00000225938, AMIGO1, GNAT2, CSF1,
RBM15, RBM15-AS1, LINC02884, ST7L, CAPZA1, LINC01356, ENSG00000224167, PHTF1, OLFML3, AL049825.1, VANGL1, IGSF3, LOC105378933, AL139420.2, NBPF8, ENSG00000233586, AC246785.3, NUDT17, AC243547.2, ENSG00000234283, SV2A, OTUD7B, ANP32E, RNU2-17P, VPS72,
RFX5, RFX5-AS1, MRPL9, OAZ3, AL589765.4, LCE3A, S100A14, ILF2, THBS3, FDPS, ASH1L-AS1, LAMTOR2, PAQR6, TMEM79, SMG5, AL590666.3, CRABP2, HDGF, KIRREL1, IFI16, CFAP45, MIR4259, ENSG00000287040, DCAF8, DCAF8-DT,
ENSG00000228917, UFC1, UCK2, TMCO1, AL031275.1, FIRRM, METTL18, FMO2, SRP14P4, PRRC2C, SLC9C2, RALGPS2, LHX4, KIAA1614-AS1, LINC01686, LAMC1, PLA2G4A, CFH, ENSG00000289697, C1orf53, CAMSAP2, ARL8A, PTPRVP, SYT2, LINC01353,
BTG2, BTG2-DT, LINC00303, SOX13, AL592146.2, AL592114.3, ENSG00000226330, PIK3C2B, LRRN2, NFASC, AC096675.1, RBBP5, AVPR1B, AVPR1B-DT, AC244034.2, IL19, PLXNA2, HSD11B1, ANGEL2, KCTD3, C1orf115, LINC02817, TAF1A, TAF1A-AS1, BROX,
AIDA, AL359979.1, SUSD4, TP53BP2, ENSG00000288999, AC138393.3, ENSG00000289602, PARP1, ITPKB, C1orf35, GJC2, H2AC25, H2BC26, RNA5S6, RNA5S17, RNA5SP18, FAM89A, TRIM67, SPRTN, EXOC8, PCNX2, ENSG00000251508, AL160408.2, ENSG00000258082, FMN2,
AL359764.2, DESI2, ZNF496-DT, ENSG00000289728, AKR1C8, IL15RA, MIR3155A, ITIH5, UPF2, CDC123, NUDT5, FAM107B, DCLRE1C, RPP38, RPP38-DT, COMMD3, COMMD3-BMI1, PIP4K2A, LRRC37A6P, WAC, ENSG00000254635, SVIL-AS1, LOC105376473, JCAD, MIR7162,
AL590068.1, RN7SL63P, KIF5B, EPC1, CCDC7, ENSG00000286409, MIR4683, ENSG00000287528, ZNF37A, ENSG00000283930, ENSG00000290535, SEPTIN7P9, RET, ENSG00000237590, C10orf53, PRKG1, AC016396.2, FAM13C, ANK3, TMEM26, TMEM26-AS1, ENSG00000289834, AC067751.1, REEP3, AL133551.1,
ATOH7, TET1, STOX1, DDX21, Metazoa_SRP, SUPV3L1, PCBD1, ENSG00000280166, NUDT13, PLAU, DUSP13B, ZNF503-AS1, LRMDA, AC010997.2, LINC00856, AL583852.1, ZMIZ1-AS1, NUTM2B-AS1, NUTM2E, LOC642361, SFTPD, ENSG00000226659, CDHR1, RGR, BMPR1A

Transcription factor: KLF11 (KLF transcription factor 11)
